Disease: premature menopause
Species: Homo sapiens
Database: Alliance of Genome Resources disease annotations
Description: An ovarian dysfunction that is the loss of normal ovarian function before age 40.
Identifier: DOID:10787
Synonyms: menopause praecox
Parent terms: is a ovarian dysfunction
Evidence codes: IAGP association of genotype and phenotype; IEA electronic annotation

Associated genes (3):
- ABCA1 (ATP binding cassette subfamily A member 1): marker via orthology, IEA based on Abca1 (Rno)
- HMGCR (3-hydroxy-3-methylglutaryl-CoA reductase): marker via orthology, IEA based on Hmgcr (Rno)
- POLG (DNA polymerase gamma, catalytic subunit): implicated, IAGP PMID:15351195
